sulfate:proton symporter activity
Mus musculus, Gene Ontology annotations

Enables the transfer of a solute or solutes from one side of a membrane to the other according to the reaction: sulfate(out) + H+(out) = sulfate(in) + H+(in).

Identifier: GO:0008512
Synonyms: sulfate/hydrogen symporter activity; sulfate:hydrogen symporter activity; sulphate:hydrogen symporter activity
Parent terms: is a secondary active sulfate transmembrane transporter activity; is a solute:proton symporter activity
Aspect: molecular function
Evidence codes: ISS sequence or structural similarity

Genes annotated directly (1):
- Slc26a11 (solute carrier family 26, member 11): enables, ISS
